positive regulation of gluconeogenesis
Candida tropicalis MYA-3404, Gene Ontology annotations

Any process that activates or increases the frequency, rate or extent of gluconeogenesis.

Identifier: GO:0045722
Synonyms: up regulation of gluconeogenesis; up-regulation of gluconeogenesis; upregulation of gluconeogenesis
Parent terms: is a regulation of gluconeogenesis; is a positive regulation of biosynthetic process; is a positive regulation of glucose metabolic process
Regulates: positively regulates gluconeogenesis
Aspect: biological process
Evidence codes: IEA electronic annotation

Genes annotated directly (1):
- CTRG_03210 (uncharacterized protein): acts upstream of or within, IEA
